# BIOCARTA_CREM_PATHWAY

Organism: Homo sapiens
Source: MSigDB 2026.2.Hs, BioCarta pathways

Regulation of Spermatogenesis by CREM

Members (6):
FHL5, CREM, XPO1, FSHR, FSHB, ADCY1
